Organism: Homo sapiens
Source: DSigDB
Evidence: ChEMBL activity

Targets (3):
- DRD1 (dopamine receptor D1): Potency 1000.0 nM
- EHMT2 (euchromatic histone lysine methyltransferase 2): Potency 6701.6 nM
- KDM4E (lysine demethylase 4E): Potency 19952.6 nM

Compound: SKF 38393
